extrinsic component of endosome membrane
Sus scrofa, Gene Ontology annotations

The component of an endosome membrane consisting of gene products and protein complexes that are loosely bound to one of its surfaces, but not integrated into the hydrophobic region.

Identifier: GO:0031313
Parent terms: is a extrinsic component of organelle membrane; part of endosome membrane
Child terms with annotated genes: extrinsic component of postsynaptic endosome membrane (1)
Aspect: cellular component
Evidence codes: IEA electronic annotation

Genes annotated directly (1):
- SNX10 (sorting nexin 10): located in, IEA

Further genes annotated to more specific terms (1):
GRIPAP1
